# antigen processing and presentation of exogenous peptide antigen via MHC class I TAP-independent

Organism: Homo sapiens
Source: miEAA, miRPathDB GO Biological process mature

microRNAs (6):
hsa-miR-4697-3p hsa-miR-4524a-3p hsa-miR-148b-3p hsa-miR-4804-3p hsa-miR-148a-3p hsa-miR-152-3p
